biological_process (part 1 of 2)
Arabidopsis thaliana, Gene Ontology annotations

A biological process is the execution of a genetically-encoded biological module or program. It consists of all the steps required to achieve the specific biological objective of the module. A biological process is accomplished by a particular set of molecular functions carried out by specific gene products (or macromolecular complexes), often in a highly regulated manner and in a particular temporal sequence.

Identifier: GO:0008150
Synonyms: biological process; physiological process
Child terms with annotated genes: immune system process (324); cellular process (13925); viral process (21); reproductive process (1696); multicellular organismal process (2877); developmental process (3156); growth (479); locomotion (54); homeostatic process (527); pigmentation (7); biological process involved in interspecies interaction between organisms (1466); rhythmic process (124); response to stimulus (6559); localization (2743); biological process involved in intraspecies interaction between organisms (13); biological regulation (6405); detoxification (308)
Aspect: biological process
Further genes annotated only to more specific terms: 16704
Evidence codes: ND no data

Genes annotated directly: involved in, ND (5666):
AT1G01830, AT4G15460, AT5G02510, AT5G08480, AT1G33830, AT5G45640, AT3G58210, AT5G48515, AT1G55546, AT4G29390, AT5G56120, AT3G33530, AT1G48390, AT5G66658, AT4G19580, AT4G13150, AT1G32430, AT2G06645, AT4G23205, AT2G15780, AT1G56620, CML30, AT2G21640, AT5G03400, AT2G31850,
AT3G22345, AT1G16940, AT3G58920, CYP71B34, AT2G42170, CYP86C1, JP630, AT4G12890, AT5G41850, AT1G47980, AT2G17695, AT3G26890, AT3G22121, AT3G21970, AT1G20687, AT1G23660, AT1G54445, AT5G53880, AT1G78476, AT5G55800, AT1G48095, AT4G21890, AT4G08380, AT3G43153, AT3G45243,
AT1G34825, AT1G69090, AT5G35603, AT3G28530, NSH4, AT1G04660, AT3G26920, AT1G69340, AT4G07740, LCR85, AT2G17140, LCR8, AT3G21360, AT3G22057, AT4G21063, AT2G30690, LCR28, AT2G07625, AT2G37510, AT5G04080, AT2G15640, AT5G44973, AT4G30680, AT4G09585, AT3G24710,
AT1G13485, AT2G34540, AT1G66440, AT4G24715, AT3G43410, AT3G23460, AT3G61723, AT3G28875, AT3G29790, AT1G34807, AT2G24683, AT1G05615, AT3G27910, AT4G22170, AT2G24030, AT5G44970, AT2G44250, AT1G59885, AT5G40645, AT2G30960, AT5G13565, MUB2, AT1G13490, AT3G09455, AT1G60787,
AT3G16900, AT3G28674, AT2G18917, AT2G10545, AT3G47410, AT1G80325, AT5G36240, AT3G51620, AT1G58230, AT5G52130, AT1G26795, AT2G03932, AT1G04455, AT3G24210, AT5G59616, AT3G51100, AT2G40960, AT2G07644, AT4G19090, AT1G04380, AT1G48670, AT5G43755, AT5G07230, AT5G28820, AT1G32020,
AT2G07674, AT3G04250, AT3G28830, AT5G26080, AT3G22022, AT1G63340, AT5G42955, AT2G39520, AT4G18596, AT1G69818, AT2G20590, AT3G49744, ORP1D, AT1G05205, AT1G26796, UBP22, AT2G06420, AT3G19615, AT1G36030, AT2G29605, AT1G22000, AT2G31981, AT1G24851, AT4G38775, AT3G22072,
AT4G28340, AT4G10613, AT1G73950, CYP71B25, AT2G39410, CNGC14, AT3G03360, AT5G02690, AT5G48040, AT2G27670, AT3G09085, AT4G08025, AT5G22660, AT3G29631, AT2G33205, AT2G24140, AT3G55490, AT1G34822, AT4G09250, AT5G08770, AT2G38690, AT4G16040, AT2G06166, AT3G12950, AT4G01790,
AT3G24255, LCR32, AT3G43420, AT5G25290, AT5G39870, AT5G09940, AT5G17720, AT1G65780, AT5G41830, AT4G25885, AT2G41473, AT1G52470, AT4G35120, AT2G16880, AT2G43795, AT2G25964, AT1G34049, AT5G36200, AT5G50220, AT5G55150, AT5G14515, AT4G03175, AT5G40348, AT2G41650, AT4G03625,
AT4G03157, AT1G34815, AT3G47836, AT1G29040, AT3G45220, AT1G69650, AT1G73770, AT3G16930, AT4G22217, AT1G42680, AT2G46000, AT3G20850, AT3G03726, AT1G71470, AT4G31280, AT4G15050, AT3G52670, RPL16B, AT5G05113, AT1G03103, AT5G28420, AT5G40510, LCR10, AT3G03702, AT2G29263,
AT5G39365, AT2G05400, AT4G28930, AT5G33806, AT1G49610, AT5G41630, AT4G16233, AT2G32470, AT5G48830, AT4G28020, AT1G25025, AT1G66852, AT5G12240, AT2G21260, AT1G79075, AT5G49250, scpl41, AT3G28250, AT2G22520, AT2G27540, AT2G33200, AT4G20703, AT3G25221, AT5G23470, AT1G05040,
AT5G02065, AT4G32605, AT1G02490, AT3G52075, LCR18, AT2G38890, AtMg00910, AT5G17840, AT1G24735, AT2G22465, AT4G35430, AT1G11520, AT2G07721, AT1G34050, AT1G04350, AT1G33840, AT3G47675, AT3G10060, AT5G45920, AT5G54150, AT4G10695, AT2G42340, AT3G14580, UMAMIT38, AT4G14360,
AT1G53360, AT3G46616, AT5G36738, AT2G17036, AT1G58215, AT1G64840, AT4G23090, AT2G23834, AtMg00840, AT5G37400, AT1G36230, AT4G20575, AT1G05291, AT1G34805, AT5G44566, AT2G16300, AT4G35485, AT3G03400, LCR52, AT3G53100, AT5G32670, AT1G54215, AT4G04730, AT3G31925, AT3G24610,
AT3G52550, AT1G36920, AT5G51530, AT2G01080, AT5G36470, AT2G05420, AT2G06500, AT4G03490, AT1G16945, AT5G46670, AT5G35890, AT5G50170, AT3G30320, AT5G37730, AT2G34240, AT3G43710, AT5G62660, AT1G05670, AT3G04903, AT4G08039, AT3G49551, VHA-E2, AT3G18291, AT5G62623, AT1G71691,
AT5G35300, AT3G21940, AT4G08545, AT1G30473, AT3G44763, AT2G01023, AT2G07779, AT2G21810, AT4G09520, AT3G26070, AT4G02870, AT5G37210, AT1G58320, At2g07686, AT1G64572, AT3G45450, AT1G03320, AT1G70944, TBL13, AT4G04265, AT3G61660, GER2, AT5G03830, AT1G17300, AT1G55710,
AT3G15440, AT3G43910, AT2G07659, GIP1, AT2G28680, AT1G24062, AT2G36560, At2g07729, AT5G42223, AT1G47810, AT2G29452, AT5G34887, VATG3, AT1G13143, AT3G29785, AT5G16040, FP3, AT4G23350, AT3G51644, AT2G17650, ELP1, AT2G22088, AT5G35090, AT3G59435, AT4G34690,
AT1G47497, AT2G04852, AT4G01290, AT3G24510, AT3G60328, AT2G34280, AT1G35353, AT4G13230, AT3G43837, AT1G62210, AT4G18335, AT3G63052, AT1G23037, AT5G51900, AT1G53635, AT1G80245, AT5G53650, AT4G03500, AT2G27740, AT2G12200, AT2G07750, AT3G48195, AT5G50562, AT3G01630, AT1G61565,
AT1G67130, AT2G42100, AT1G26921, AT5G21125, AT3G49045, AT1G19130, AT5G58210, AT1G61097, AT3G13075, AT5G20045, AT5G34883, LCR64, EDL1, CYP705A21, AT5G27010, AT3G58960, AT2G22030, AT2G15770, AT3G22183, AT2G16450, AT3G06280, AT5G18970, AT3G53080, AT5G62510, AT2G01035,
AT5G62200, AT5G54450, AT2G20921, AT3G54730, AT1G46912, AT1G66235, AT1G02770, AT3G22770, AT1G58808, AT5G52045, AT1G25211, AT1G04425, AT5G42965, AT4G22520, AT4G12543, AT1G53120, AT1G41920, AT3G30841, AT1G34810, AT3G22421, AT1G21928, AT3G20155, AT1G26140, AT3G55570, AT1G22690,
AT5G03980, AT3G29385, AT2G03955, AT2G40004, AT4G15075, AT1G18530, AT5G03944, AT3G12190, AT4G39756, AT5G59613, AT5G20370, AT2G30385, AT2G43180, AT1G59850, AT3G58310, AT1G80540, AT5G43211, AT2G42930, AT5G59130, AT1G38790, AT2G39865, AT3G06920, AT2G35280, AT2G11778, AT5G44960,
AT1G59833, AT2G47245, AT5G08400, APO3, AT3G44210, AT3G43572, AtMg00720, AT2G07734, AT3G06778, AT1G07795, AT1G43810, AT1G16770, AT1G55207, AT4G09930, AT5G25415, AT3G03826, AT3G44755, AT5G05020, AT4G14105, AT4G19240, AT1G59359, AT1G22680, AT5G35695, AT4G02900, AT5G40981,
AT1G22630, AT5G64820, AT5G43185, AT3G42060, AT5G12310, AT1G74875, AT5G10336, AT2G20480, AT1G41820, AT1G51055, AT5G36460, CYP705A2, AT3G26800, AT4G01570, AT5G65550, AT1G23580, AT4G06583, AT4G04221, TCP16, AT1G35375, AT1G61230, AT1G20730, AT1G65560, AT5G59360, AT1G12870,
AT3G58090, AT1G09421, AT1G77830, AT5G18937, AT5G63250, AT2G10930, AT3G03370, AT2G24370, AT5G15745, AT2G40770, AT4G30730, AT3G49040, AT2G13510, AT1G51430, AT1G53542, AT5G37030, AT2G18938, AT4G06479, AT1G28765, AT1G57760, AT1G29100, AT4G03945, AT1G55865, AT1G23570, AT1G23520,
AT1G54550, AT3G59800, AT4G15650, AT2G19530, UGT84B2, AT5G06050, AT3G12775, AT2G06906, AT3G19002, AT4G20555, AT2G01130, AT4G28920, AT4G30540, AT2G19220, AT1G34042, AT5G52940, AT4G07835, AT1G25150, AT5G44300, AT1G69470, UCL1, AT1G46984, AT5G47890, AT5G25995, AT2G06555,
AT4G12170, AT4G01240, AT2G31335, AT4G31351, AT5G14900, AT5G55125, AT1G19410, AT1G06990, AT2G02103, AT1G06265, AT1G01150, AT5G39775, PBP1, AT3G25014, AT4G32440, ATECP31, AtMg01060, At2g07673, AT4G05630, AT4G38215, AT4G35025, CYP71B16, AT1G60095, AT2G44735, AT1G65425,
AT1G28265, sks7, AT2G12945, AT1G35183, AT3G23172, AT2G41082, AT4G30970, AT1G10100, AT5G05640, HDG9, MUB4, AT1G34520, AT1G17665, AT4G23360, AT4G16045, AT3G21400, AT1G52495, AT2G11010, AT1G50745, AT1G21323, AT4G07350, AT4G31260, AT3G26742, AT4G33480, AT3G18300,
AT1G51110, AT3G29644, AT4G12360, AT1G70209, AT1G74250, AT4G22390, HSD5, AT4G31030, AT1G04645, AT3G56600, TRFL2, AT1G54355, AT3G44935, AT3G26355, AT2G30890, AT3G21352, AT2G17905, AT3G02255, AT2G29310, AT5G01080, AT1G35400, AT4G28310, CNGC16, COX3, AT3G21825,
AT4G14096, AT3G04390, AT4G22165, AT2G44030, AT2G04137, AT2G45406, AT3G17265, AT3G46845, AT1G10875, AT1G80525, AT3G13660, UMAMIT46, AT2G11620, AT5G23160, AT5G16453, AT3G09055, AT5G41980, AT1G21866, AT1G40086, AT5G37340, AT4G37820, AT4G09690, AT5G48440, AT3G07380, AT4G34345,
AT2G23142, AT1G21651, CYP705A32, AT4G37500, SCPL32, AT2G35733, AT1G32280, CTF2A, RBL14, AT1G63630, AT2G23985, AT2G45405, AT2G24080, AT2G06265, AT3G43260, AT1G31250, AT2G40935, AT5G50190, HOL3, AT5G46140, AT3G07710, AT3G57850, AT1G30930, AT1G20320, AT5G08750,
AT3G32190, AT2G42460, AT4G11440, AT2G14270, AT3G28190, AT5G57640, ENODL21, AT2G07599, AT5G08420, AT5G48550, AT2G15170, AT3G46470, AT5G15533, AT4G38781, AT4G00560, AT5G01175, LCR15, AT1G34820, AT3G52320, AT1G53541, AT4G16180, AT4G10420, AT4G02489, AT1G37000, AT5G56810,
AT2G07827, AT2G39375, AT4G20220, AT5G45450, AT1G36020, AT1G26350, AT1G71480, AT2G13900, AT1G22420, AT1G47790, AT1G56553, AT2G36550, AT2G07736, AT5G36820, AT2G11522, AT5G02502, AT1G31080, AT4G31354, AT2G24625, AT5G38390, AT2G10921, AT5G52970, AT5G26620, AT1G09050, AT4G20290,
AT2G15260, AT1G05720, AT4G17718, AT4G15040, ACT9, AT5G44065, AT5G22788, AT1G71370, AT3G28790, AT1G15870, AT1G36970, AT3G29455, AT4G23355, GILT, AT1G72275, AT1G14315, PP2-A2, AT5G38190, AT1G12805, AT5G11565, AT4G20520, AT3G19250, AT1G20400, AT2G21385, AT3G18362,
DUF9, AT5G42280, SKS2, AT4G15953, AT3G03930, AT1G55820, AT3G27329, AT3G25750, AT2G35080, AT4G34265, AT3G22935, AT5G18933, AT2G19850, AT1G23510, AT4G04360, AT3G06000, TPR6, AT1G21950, AT5G27020, AT1G54950, AT4G34071, AT1G52415, AT1G48285, AT1G62680, AT3G11860,
AT2G41590, AT5G53240, AT4G26220, AT5G06190, AT4G34300, AT4G07526, AT3G29305, AT1G47920, AT5G40153, AT3G17270, AT1G77682, AT1G56085, AT4G04985, AT2G07729, AT5G09310, AT5G22970, AT4G10305, AT3G17280, AT1G66300, AT3G46380, AT5G28090, AT5G22600, AT5G66660, AT1G48560, AT3G61198,
AT1G09920, AT5G38810, AT1G42960, AT5G13380, CYP81D2, AT5G50290, AT2G13105, AT4G32535, AT5G06380, AT1G52615, AT5G34829, AT2G40765, AT1G58265, AT2G31410, AT1G20515, AT3G47100, AT2G16019, AT4G19940, AT3G09550, AT1G17200, AT5G28950, AT2G26850, AT5G08505, AT1G31370, AT5G49645,
AT4G05553, AT4G13615, AT4G12900, AT3G44665, RLP5, AT5G26731, AT2G33845, AT1G49260, AT1G05400, AT3G24068, AT5G37473, AT1G67025, AT5G34828, AT3G44090, AT5G27893, PERK6, AT3G13140, AT2G24696, AT1G24148, AT1G06930, AT2G11205, AT3G18775, AT4G20645, AT2G07505, AT1G56040,
AT5G39010, AT3G29791, AT5G58880, AT2G27505, NET3B, AT4G29790, EXL6, AT3G58940, AT2G38580, AT3G02125, AT2G07691, TRM33, AT1G30795, AT1G07730, AT3G10460, AT5G38490, AT4G12220, AT1G35170, AT4G02830, AT1G32337, AT3G61500, AT5G48690, AT1G48400, AT4G16000, AT5G12236,
AT1G15175, AT4G16090, AT2G24535, AT3G43503, AT4G14272, AT2G43760, AT1G30090, AT5G53230, AT3G59260, AT1G07902, AT5G37760, AT3G58020, AT5G62330, AT3G14710, AT3G45490, AT1G58242, AT3G01170, AT3G20180, AT2G07749, CYP96A11, AT2G18685, AT5G28560, AT1G53366, AT1G11608, AT3G57900,
AT2G31540, AT4G03565, AT5G03920, AT5G44345, AT4G09190, AT1G49938, AT3G28540, AT3G20380, AT1G60830, AT3G21380, AT3G44180, AT2G28220, AT3G58300, AT1G27535, AT5G53270, AT1G65020, AT5G11412, AT4G10220, AT3G32260, scpl36, AT2G47380, AT3G01142, AT2G39445, AT1G53640, AT4G36795,
AT5G30341, AT4G12280, AT1G30920, AT5G55135, AT2G37400, AT5G14290, AT1G24420, AT5G11416, AT4G06526, AT4G00070, AT2G07772, AT2G24510, AT4G07455, AT4G06639, AT5G51930, AT1G45229, AT3G52561, AT5G65030, AT3G27884, AT2G07724, AT3G04181, AT3G61035, AT5G48860, AT4G23760, AtMg00450,
AT1G31270, AT5G66053, AT1G34930, AT5G03020, AT5G55508, AT2G12875, AT2G07820, AT2G13430, AT4G20590, AT5G05085, CYP704A2, AT5G22791, AT2G20500, AT5G61710, AT5G02720, AT4G18823, AT3G04900, AT4G19070, AT3G54740, AT1G43722, PP2-B4, AT4G08263, AT2G25482, AT1G10890, AT5G64540,
AT3G44265, AT3G16040, AT1G32140, AT4G20565, AT3G59240, AT5G41300, AT1G09794, AT2G20970, AT1G44010, AT4G24974, AT3G59270, AT2G20620, AtMg01130, AT5G38910, AT2G07785, AT1G20923, AT2G05753, LCR45, AT3G16712, AT1G42980, AT2G14289, AT3G26390, AT3G45320, AT5G04350, AT5G38397,
AT4G39700, AT2G40711, AT5G03590, AT4G13680, AT1G14190, AT5G61495, emb2171, AT5G35945, AT5G15690, AtMg00050, AT1G26815, AT3G51210, AT4G26920, AT5G10435, AT3G20978, AT5G43480, AT1G76910, AT4G16165, AT5G39490, AT4G21240, AT4G39750, AT4G14385, AT1G62978, AT2G38646, AT3G61720,
AT5G50443, AT5G45775, AT1G25155, AT3G28770, AT2G23445, AT4G33585, AT4G37095, CF9, AtMg00860, AT5G54215, AT1G14048, AT4G29970, AT2G28090, AT3G58280, AT2G19010, AT3G16820, AT5G39024, AT2G14635, AT1G46554, AT2G20597, AT3G29040, AT5G38320, FLA3, AT4G16892, AT2G47115,
AT5G56730, AT1G05894, AT2G07655, AT1G56700, ING2, ORP1B, AT2G05786, AT2G37780, AT3G01331, AT4G32342, AT3G15860, AT3G45500, AT1G77093, AT1G11690, AT3G49307, AT2G03110, AT2G32500, PP2-A3, AT3G54160, AT1G32980, AT1G44478, AT5G02360, AT3G32410, AT4G30050, AtMg00010,
AT1G55160, AT3G13160, AT1G13500, AT1G62530, AT2G42475, AT1G35181, AT1G49940, AT3G16525, AT4G16857, AT2G27200, AT2G13275, AT1G07190, AT2G43390, AT1G70985, AT1G22010, AT1G09645, AT1G61330, AT5G63280, AT2G36854, AT5G38500, AT1G26558, AT2G33850, AT1G55947, AT3G10195, AT2G11025,
PI4K GAMMA 1, AT5G08535, AT4G25040, AT3G43970, AT3G32050, AT2G27780, AT4G10880, AT3G26040, LCR25, AT1G58983, AT2G07760, LCR50, AT5G44578, AT3G28520, AT1G09625, AT1G54860, AT5G26262, AT5G36790, AT1G05210, AT3G26616, AT3G43550, AT5G61660, AT1G53265, AT2G15860, AT4G26340,
AT1G35617, AT3G26670, AT2G07686, AT3G27030, AT3G56750, ABO6, TBL20, AT1G50880, AT1G43610, AT5G17740, AT2G24735, AT3G30280, AT5G40300, AT5G05635, AT2G46567, AT1G11655, AT4G17713, AT2G27229, AT2G30810, AT5G61050, AT3G11300, AT5G28288, AT1G13780, AT2G24480, AT4G17960,
AT5G39430, AT3G54310, AT3G61826, AT4G27565, AT3G11230, AT5G54460, AT2G19050, AT2G27130, AT3G31550, AT3G27027, AT5G33898, AT5G02995, AT1G74300, AT5G38386, AT4G21105, AT1G57860, AT4G19570, AT3G04990, AT2G07628, AT1G67328, AT2G13840, AT1G69980, COX6B, AT1G40083, AT2G28426,
AT4G19865, AT5G46100, AT5G23180, AT1G28005, AT5G24275, AT3G31430, AT5G44950, AT3G30705, AT1G20550, AT4G07325, AT2G44400, AT1G35040, AT5G28919, AT3G31950, AT5G35069, AT4G27415, AT5G64030, AT2G21455, AT5G63085, AT5G51000, AT3G04890, CYP712A2, AT4G10210, AT2G27385, AT5G50310,
AT1G17255, AT4G11402, ORP4C, AT2G13770, AT3G61290, AT3G33494, AT1G70030, AT3G54550, FAF1, RBL3, AT1G42700, AT4G10330, AT3G10240, AT1G63370, AT1G63105, AT2G07685, AT4G32080, AT4G08876, AT3G28155, AT5G51250, AT4G20790, AT5G25850, AT2G23540, AT1G71320, AT2G26050,
AT1G35030, AT3G43148, AT5G17180, AT5G62420, AT3G30230, AT4G10190, AT5G25425, AT3G12940, AT1G03350, AT4G03740, AT4G19480, AT2G27410, AT2G07140, CRRSP8, AT2G05970, AT4G18300, AT1G59171, AT3G45443, AT1G51530, AT4G04078, AT2G25330, AT3G48410, AtMg00550, AT3G44130, AT4G15270,
AT5G20640, AT2G22821, AT4G28440, AT5G67040, AT3G02100, AT5G37520, AT4G38480, AT1G34792, AT4G30993, AT3G17080, AT3G23245, AT2G25169, AT1G23110, AT1G56045, AT1G23530, AT5G62300, AT5G38080, AT4G30662, AT1G09900, AT1G73610, AT4G28815, AT4G07524, AT1G04670, AT1G43970, AT2G24617,
AT1G44030, AT3G52390, AT4G29850, AT5G59105, AT5G57569, AT2G24755, AT3G10430, FLA14, AT2G44195, AT3G05080, AT5G48205, AT1G34490, AT2G15420, AT1G68238, AT1G15625, AT4G04972, AT5G26692, AT5G42232, AT2G15025, AT3G58877, AT5G59845, AT1G70970, AT1G01448, AT3G25680, AT2G03933,
AT5G36340, AT5G50710, AT3G46680, AT2G21920, GH9B11, TOM6, AT5G06470, AT3G29050, AT5G18720, AT4G20540, AT4G18400, AT1G52325, AT5G16330, AT1G61093, AT5G43490, AT1G52140, AT3G24516, AT5G12920, AT5G42560, AT2G03567, AT2G43386, AT5G25300, AT3G58910, AT5G24790, AT2G36295,
AT1G30814, AT1G70040, AT5G04937, AT5G45455, MAKR4, AT2G14945, AT5G28920, AT1G59690, AT1G46336, AT2G24645, AT4G02180, AT2G12935, AT3G24820, AT1G31935, PFL, AT1G27990, AT2G16015, AT2G43465, AT2G04420, AT5G12070, AT3G49610, AT2G46910, AT4G39745, AT2G37805, LCR4,
AT1G52390, AT5G41470, AT3G13061, AT3G57620, AT3G44428, AT5G51845, AT4G20550, AT1G43145, AT3G61962, AT5G04045, AT1G47389, AT1G23690, AT3G16590, AT4G18660, AT3G56408, AT5G47830, AT4G00165, AT2G13965, AT5G61310, AT5G36400, AT5G04030, AT5G52380, AT2G06002, AT5G55980, AT1G43171,
AT2G24285, AT5G26805, AT2G23067, AT1G64870, AT3G55605, AT1G72620, AT3G26080, AT2G07654, DEG11, AT4G14260, LOJ, AT5G43401, AT3G21920, AT2G02440, AT4G38401, AT3G01250, AT5G16100, AT2G07835, AT2G22160, AT5G45170, AT2G07661, AT2G29925, AT1G54930, AT5G37690, GH9C1,
AT5G41720, AT1G62070, AT2G43660, AT3G16300, AT4G22370, RABG3A, AT5G17730, AT3G18720, AT3G23200, AT2G10955, AT5G39480, AT1G32172, AT4G38980, AT3G01240, AT3G20690, AT2G14800, UMAMIT7, AT1G26450, AT4G21650, CID5, AT1G75785, AT5G36380, AT3G24570, AT5G56670, LCR14,
AT3G54780, AT4G04423, AT1G29041, AT2G41178, AT5G63170, AT2G41355, sks11, AT5G34905, AT1G63057, CYP71B36, AT2G33735, AT5G17100, AT4G15096, AT1G49205, AT3G44810, AT5G19595, AT2G04622, AT3G14467, AT1G22080, AT3G17765, AT3G41761, AT1G16022, RPS4, AT2G04910, AT3G60238,
AT2G38152, AT3G12587, AT2G42247, AT2G03931, AT3G50710, AT1G18975, AT1G53233, AT5G19172, CYP96A8, AT1G31390, AT3G43880, AT3G56890, NUDT5, AT5G51090, AT5G15110, AT3G45673, AT1G47390, AT4G14100, AT3G21120, AT3G22085, AT5G38570, AT5G18636, AT5G08090, AT4G09210, AT4G17310,
AT5G19870, AT3G29638, AT3G46668, AT1G48730, AT1G36942, AT4G18150, AT4G10440, AT1G67035, AT1G47495, AT2G02840, AT3G58330, AT5G55320, AT5G23200, AT3G60060, AT1G15757, AT5G18430, AT2G19390, DEG6, DD11, AT1G20280, AT1G05085, AT1G75150, AT5G57270, AT2G10625, AT5G22875,
AT1G34910, AT3G03010, AT5G13900, AT1G54540, AT5G63195, PGL34, CYP96A12, AT3G25013, AtMg01410, DAR6, AT1G52630, AT2G07708, AT5G33393, AT4G34170, AT5G37040, AT3G41762, AT1G35215, AT1G62240, AT3G23960, AT2G02493, AT5G25600, AT1G68877, AT5G40520, AT5G22765, AT2G44175,
AT4G22035, AT3G08520, AT5G43230, AT1G44080, AT1G27900, AT1G51035, AT1G24545, AT3G49490, AT4G18215, AT2G38570, AT2G29800, AT5G26717, AT1G33860, CYS2, AT3G18150, AT2G02650, AT3G53910, AT2G03565, AT5G57535, AT3G56610, AT1G67150, AT5G06010, AT1G61540, AT4G07670, AT3G59610,
AT5G36730, AT3G28291, AT3G45810, AT3G61898, AT5G46620, AT1G64340, AT2G05250, AT4G35725, AT3G02270, AT2G02550, AT1G50470, AT5G42510, NUDT24, AT3G44170, AT1G72720, AT1G32585, AT4G20535, AT1G21990, AT5G55890, AT1G28400, AT5G28730, AT4G05631, PP2-B7, AT2G34185, AT5G60553,
AT2G14070, AT4G28405, AT2G47935, AT1G59724, AT1G20405, AT3G46500, AT4G31650, AT5G18065, AT2G19365, AT4G11745, AT3G55180, AT1G66490, GAE3, AT5G37410, AT1G53550, AT5G05030, AT1G07220, AT1G63550, AT5G20580, AT3G56180, AT5G26190, AT3G31910, AT5G39493, AT2G07613, AT4G31640,
AT2G14765, AT1G76740, AT3G19560, AT5G20450, AT2G02690, AT1G32010, AT1G35255, AT1G48200, AT1G51230, AT2G44700, AT4G30880, AT2G18721, AT2G01400, AT3G63050, AT2G27750, AT2G29930, AT2G07810, AT5G27120, AT3G01327, AT4G04790, AT3G49115, AT5G54043, AT4G34215, AT3G05905, TPR1,
AT1G33010, AT3G29635, AT2G15340, AT4G08267, AT4G37225, AT1G43320, AT1G62160, AT1G49380, AT4G01230, AT2G31005, AT3G09750, AT2G01050, AT1G25055, AT5G43240, AT3G52620, AT5G49860, AT3G18430, AT4G03298, AT4G09731, AAO2, AT5G41071, AT2G07672, AT2G46300, AT1G24660, AT1G68875,
AT1G02710, AT2G34530, AT1G29535, AT5G53670, AT3G28899, AT2G05530, AT2G23060, AT1G74458, AT5G16430, AT4G10520, AT1G12615, AT5G50830, AT2G02630, AT3G20362, AT3G26010, AT5G12470, AT5G39471, AT3G27680, AT1G40090, AT4G20250, AT2G29850, AT3G23633, AT1G32000, AT5G26890, AT3G06970,
AT5G36720, AT5G63625, At2g07776, AT1G48912, AT4G24615, AT3G11160, AT2G17785, AT5G35870, AT3G29636, AT2G19750, AT5G16090, AT2G03821, AT1G35435, AT2G30115, AT2G05230, AT3G45030, AT4G07932, AT4G31405, AT5G46874, AT1G33640, CYP704A1, AT3G60910, AT1G12211, AT4G38280, AT4G38330,
AT2G41505, AT1G51645, AT4G03495, AT4G02910, AT4G13320, UMAMIT9, AT4G18310, AT3G45940, UMAMIT16-psi, AT1G60750, AT1G62270, AT5G41908, AT3G03405, AT5G05240, LCR3, AT5G60130, AT5G40900, AT5G24355, AT1G29005, AT5G36430, AT5G09670, AT5G28463, UMAMIT24, AT1G65210, LCR37,
AT1G25300, AT5G10680, AT3G53365, AT5G28491, AT1G20300, AT5G56690, AT5G46297, AT4G12382, AT2G23840, AT2G24615, AT5G27340, AT3G44800, AT3G30520, AT1G43690, AT3G18320, AAE2, AT4G11390, AT4G01390, AT2G31141, LCR24, AT1G78520, AT2G24950, AT1G04555, AT5G12060, AT1G61200,
AT1G71850, AT5G44470, AT2G20170, AT4G22513, AT5G07710, AT1G13825, AT2G04378, AT3G53550, AT4G09880, AT1G11145, AT4G09830, AT3G29830, AT2G11626, AT1G51913, AT5G07545, AT5G17523, AT5G28295, AT1G55380, AT1G36240, ABCI19, AT3G17140, AT4G29035, AT5G09225, LCR58, AT2G24880,
AT1G64355, AT3G05858, AT3G55670, AT1G76840, AT1G08790, AT1G43815, AT2G32645, AT3G11745, AT4G03635, AT3G48770, AT5G19830, AGP27, AT3G21990, AT1G72855, AT1G66310, AT3G27331, AT2G10537, AT1G01725, AT3G47680, AT1G29465, AT4G09589, AT5G28160, AT4G30030, AT5G27240, ZPR2,
AT3G06090, AT5G55330, ENODL4, AT5G52370, AT1G64455, AT2G07280, AT3G54910, AT5G59850, AT3G17540, AT5G11360, AT2G24680, AT5G37480, AT5G38565, AT5G27140, AT4G22495, AT1G07901, AT1G40129, AT5G46873, AT4G20735, AT3G16960, AT3G44753, AT4G16955, scpl37, AT5G60615, AT5G38270,
AT3G58050, AT1G46696, AT5G28620, AT1G29520, AT4G28000, AT3G30305, AT2G28725, AT1G72080, AT1G09935, ccmFC, AT2G42865, CCP3, AT4G12870, AT2G45530, AT4G33885, AT2G43745, AT5G52030, AT4G22517, AT2G30560, AT1G24577, AT3G14463, AT5G19590, AT3G49230, AT5G15560, AT5G29624,
CYP706A6, AT1G28305, At2g07685, AT1G69085, AT1G64580, LCR55, AT4G03220, AT2G23945, AT5G38743, AT2G07751, AT5G57820, AT3G07215, AT3G58520, AT2G42470, AT3G30430, AT5G27890, FLA21, AT3G27475, AT5G20447, AT5G17345, AT3G58585, AT3G59250, AT3G29280, AT2G22440, AT4G16195,
AT4G27745, AT2G07627, AT2G24545, AT5G04047, AT2G04440, AT2G05580, AT4G17200, AT1G57777, AT1G26400, AT3G11060, AT2G41515, AT1G11684, AT2G07981, AT3G60920, GH9B16, At2g07693, AT1G56050, AT4G07380, AT2G36792, AT3G19230, AT3G46870, AT1G64830, ATJ6, AT3G45645, AT3G32400,
AT2G38630, AT5G62840, AT1G67635, AT5G55680, AT1G45150, AT3G19055, Fes1B, AT5G24050, AT5G23240, AT1G15680, AT1G31620, AT1G62935, AT2G31480, AT5G03930, AT1G73890, AT3G04150, scpl50, AT1G48180, SCPL43, AT5G52880, AT1G26773, AT3G44980, AT1G61060, AT4G40065, AT5G28720,
AT2G35090, AT1G68270, AT1G79480, AT5G45180, AT4G08485, AT4G17565, AT1G34850, At2g07737, AT1G31095, AT1G05920, AT4G17990, AT1G02410, AT1G67390, AT1G09820, AT5G27606, AT5G37460, AT1G76728, AT3G29637, AT3G17530, AT4G39200, AT1G13920, AT1G20795, DUF8, AT4G19080, CYP71B17,
MLO10, AT4G25845, AT3G17370, AT2G19796, AT2G18025, AT4G07666, AT2G29150, AT5G25750, AT5G35195, AT5G24205, AT4G22460, RPS15A, GLP6, AT3G43682, AT1G04470, AT3G47150, AT3G15604, PUM20, AT4G02425, AT2G23210, AT1G08592, AT1G51250, AT4G24070, AT3G48298, AT3G42780,
AT5G45760, AT2G07665, AT3G05975, AT3G23320, AT3G31350, AT1G63206, AT4G07675, AT2G35765, AT3G16880, AT5G24480, AT2G36440, AT4G23271, AT5G41025, AT2G39355, AT1G24388, AT5G60290, AT1G19470, AT2G13845, AT1G26225, AT4G17850, AT5G25755, AT3G24535, AT2G11852, AT2G12405, AT1G23170,
AT3G14340, AT3G29794, AT4G05097, AT2G12905, AT4G10550, AT3G08810, AT2G41360, AT2G05600, AT1G70175, AT2G31862, AT5G04933, AT2G13463, AT5G49555, CYP705A23, AT4G18593, AT1G44990, LCR11, AT1G48780, AT2G46308, AT2G15292, AT1G28135, AT2G15670, AT3G44580, AT1G52820, AT5G01015,
AT4G14530, AT4G17780, AT2G41390, AT5G03010, AT5G02980, AT4G31450, AT2G07190, AT5G45700, AT3G62430, AT2G03913, AT4G31115, AT4G14120, AT4G27250, AT1G04778, AT5G45460, AT5G62820, AtMg01090, AT4G21640, AT2G01800, AT3G11990, AT4G33180, AT2G18245, AT3G29080, AT1G05740, AT5G19630,
AT5G17120, AT2G21040, AT5G05650, AT2G03937, AT3G24110, ND1, AT3G29797, AT5G20460, AT4G12370, AT2G44993, AT2G32820, AT5G02930, AT5G60520, AT1G66860, AT5G14105, SUVH7, AT1G67670, AT2G10020, AT1G31460, AT4G16957, AT5G57000, AT5G04690, AT4G01340, AT4G04555, AT3G52941,
AT5G42053, AT3G24513, AT1G71280, AT1G36627, AT3G21473, AT4G38405, AT2G22060, AT3G19320, AT4G26288, AT1G29620, AT4G02170, AT5G25870, AT5G27495, AT3G24514, AT2G34325, AT1G31555, AT2G24681, AT1G57765, AT2G02023, AT5G36450, AT4G23882, AT3G17550, AT3G13845, AT5G40855, AT3G45830,
AT4G15245, AT5G05675, AT1G54870, AT3G10605, AT2G25590, AT4G30630, AT5G02060, AT1G28020, AT3G52350, AT3G50808, AT4G33900, AT4G31020, AT3G60710, AT1G80315, AT1G36272, AT3G54410, AT4G20670, AT2G03330, AT5G41280, AT1G70949, AT1G48145, AT1G34046, AT1G78172, AT4G05497, AT3G62450,
AT2G07722, AT4G10660, AT3G29690, AT2G04045, RPS18C, AT4G19620, AT3G22436, AT3G54530, ENA, AT4G21950, AT1G67365, AT3G13857, AT4G39235, AT5G63225, AT2G02061, AT2G28270, AT1G48120, AT1G57906, AT2G13295, AT3G07273, AT5G18705, AT4G36560, AT2G42720, AT1G13200, AT1G28500,
AT4G12555, AT1G49405, AT3G48420, AT2G24945, AT4G12940, AT5G43066, AT3G61118, AT3G30387, AT5G46200, AT1G15772, AT1G75980, AT2G36240, AT2G24560, AtMg00660, AT5G60560, AT1G31530, AT1G24822, AT2G13980, AtMg00630, AT1G01970, AT1G70020, AT5G56560, AT2G31035, CID13, AT5G36710,
AT1G37010, AT4G15790, AT1G63310, AT1G53801, PGLP1, AT5G06030, AT3G57100, AT3G44805, AT5G05320, AT2G16290, AT1G43600, AT1G59077, AT3G59980, AT1G35150, AT5G16660, AT4G39870, AT1G53875, AT1G62130, AT4G31073, AT3G30540, AT5G17390, AT5G15685, AT1G63320, UMAMIT43-psi, HSD6,
AT1G11785, AT1G31255, AT5G25970, AT1G34800, AT1G80625, AT5G60000, AT3G21351, AT4G25310, AT4G08690, AT5G62400, AT3G22723, LCR47, AT1G71780, AT3G04980, AT3G50580, AT4G33145, AT1G68250, AT1G20803, AT2G09388, AT5G42690, AT3G09863, AT1G22120, AT3G44060, AT1G27860, AT5G41290,
AT3G17480, AT3G21910, AT1G63190, AT4G29103, AT4G39675, AT1G32030, AT5G43820, AT5G06645, AT5G03620, AT1G72141, AT4G23780, AT3G02640, AT1G29850, AT4G04315, AT4G39760, AT2G07673, NET3C, AT1G54217, AT5G02670, AT5G03995, AT2G35480, AT1G36960, AT2G29860, AT5G56700, AT4G26415,
AT4G00155, AT4G21020, AT3G43480, AT2G20618, AT2G04340, AT4G14103, AT4G05555, AT1G13805, AT1G23270, AT5G11425, AT5G36310, AT5G63000, AT5G04853, AT2G37800, AT5G44690, AT5G19151, AT3G26934, AT1G55680, AT2G20150, AT3G55820, AT1G25112, AT5G50665, AT1G36085, AT3G24463, AT1G44224,
AT1G21930, AT5G24313, AT5G39940, AT5G55893, AT2G10615, CYP77A9, AT4G25710, AT5G54220, AT1G16025, AT4G02655, AT5G52730, AT2G26610, AT1G50530, AT5G52680, AT1G08040, AT1G58055, AT3G30385, AT1G24390, AT5G04610, AT3G26250, AT4G26040, AT5G54067, AT1G47770, AT4G22650, AT4G09860,
AT2G36355, AT2G36180, AT3G46270, AT5G19750, AT2G44510, AT3G59160, AT1G05930, AT3G09162, AT1G20683, AT1G63400, AT3G33393, AT5G07850, AT4G08640, AT2G39850, AT2G18910, AT3G18800, AT3G28320, AT3G55254, AT1G40087, AT3G11385, AT5G01480, AT3G22470, AT4G30097, AT3G30222, AT1G60525,
CYP71B38, AT1G29180, BTF3, AT1G30140, AT3G15359, AT2G20873, AT3G04320, AT2G23348, AT3G15251, AT1G05090, AT5G65225, AT5G22150, AT1G31163, AT4G11430, AT2G29600, AT3G13630, AT5G39170, AT1G30160, AT1G17540, AT3G53330, AT3G48940, AT3G25200, AT4G32208, AT4G18320, AT2G25560,
AT2G25055, AT1G57775, AT5G50610, AT1G68630, ABCG38, AT2G37070, AT4G33290, AT1G10455, AT2G14775, AT5G53048, LCR53, AT1G29580, AT4G36170, AT4G00525, AT2G03822, AT3G24700, LCR38, AT2G46995, AT5G36390, AT1G52420, AT1G63410, AT5G22796, AT2G20820, AT3G29033, AT3G12835,
AT3G25210, AT1G73885, AT4G09465, AT1G58223, AT1G03687, AT1G74675, AT1G64107, AT5G22799, AT5G48595, AT1G67785, AT5G37050, AT4G09647, AT1G63590, AT1G50870, AT4G22463, AT3G33293, AT5G28590, AT5G11760, AT2G04063, AT3G48209, AT1G31960, AT2G29628, AT2G44310, AT5G05040, AT5G44306,
AT5G22560, AT4G09950, AT1G35895, AT1G15030, AT1G62333, AT5G42765, AT5G18090, AT2G04230, AT3G54625, AT4G38370, ORP1A, AT1G77230, AT1G67238, AT2G05294, AT5G44940, AT5G25195, AT4G20580, AT3G55665, AT3G21610, AT1G50190, AT5G08055, AT2G02890, AT1G25097, AT2G06570, AT2G17305,
AT1G66245, AT3G09930, AT3G57210, AT4G12545, AT5G39200, AT4G03292, AT3G58320, AT2G21930, AT3G58700, CRK24, AT5G60240, AT1G47690, AT4G05612, AT1G71235, AT1G58245, AT3G45851, AT4G29370, AT3G13680, AT2G04840, AT4G30100, AT1G56400, AT2G07637, AT4G17700, AT2G07631, AT4G10620,
AT5G43390, AT3G61030, AT1G34855, AT3G62380, AT5G12000, AT1G28650, AT3G22210, AT1G11810, AT5G52720, AT5G15008, AT5G54370, AT5G40595, AT3G11390, ATP6-1, AT4G15562, AT1G30974, AT4G16660, AT5G03810, AT1G48698, AT5G53260, AT5G11290, AT3G43574, AT3G27590, AT5G51920, AT4G23580,
AT3G50150, AT5G03000, AT3G57250, AT2G34123, AT3G59670, AT2G43730, AT5G23970, AT1G35820, AT4G26095, AT1G04290, AT1G28306, AT5G38440, AT2G31985, AT3G43940, AT4G18920, AT5G29054, AT4G31930, AT1G08310, AT3G44780, AT2G34120, AT4G00234, AT5G20100, AT5G25410, AT3G62350, AT2G04041,
AT3G13370, AT4G13263, AT3G44718, AT3G23370, AT2G28370, AT1G54310, AT3G18235, AT1G60570, AT2G07695, AT5G48575, NUDT10, AT5G07790, AT5G17167, AT4G16807, LCR13, AT1G65870, AT1G10990, AT4G10465, AT2G07692, AT1G49930, ALIS5, AT4G01640, AT2G40925, AT1G76965, AT2G21160,
AT5G55131, AT4G13505, AT5G57410, AT1G05136, PAP14, AT2G45940, AT2G34224, AT1G45223, AT1G67235, AT1G05280, AT2G07825, AT3G44070, AT5G03668, AT2G19280, AT5G40155, AT5G14560, AT5G41500, AT5G12460, AT4G08760, AT1G14642, AT4G05475, AT1G61320, CYP81D7, AT3G46840, GH9B9,
AT2G25950, AT1G66640, AT2G22940, AT2G41375, AT4G10410, AT4G04415, AT1G72020, AT3G44010, AT1G57660, AT4G35655, AT1G64490, AT5G03880, AT5G23411, AT2G40995, AT4G10200, AT5G52655, AT2G26160, AT2G20625, AT2G33796, LCV3, AT1G19690, AT1G77340, AT1G65050, AT4G32050, LCR21,
AT1G11592, AT1G62170, AT1G60110, AT1G11990, AT1G09483, AT1G06010, AT5G37474, AT5G46000, AT5G66960, AT3G28950, AT1G66045, AT4G14301, AT3G17655, AT5G35475, AT2G13895, AT5G53637, AT5G45560, AT5G40070, AT1G56385, AT2G07786, AT1G26208, AT1G68980, AT3G27040, AT2G37555, AT3G49730,
AT1G08005, AT1G47450, AT5G21910, AT3G28650, AT5G12100, AT2G29370, LCR40, AT2G12205, AT5G56820, AT1G30740, AT3G54520, AT4G27120, AT4G15970, AT1G06270, AT4G08360, AT4G38870, AT1G70390, AT3G29645, AT1G06330, AT1G65160, AtMg00600, AT5G44330, AT1G59722, AT1G67623, AT3G45800,
AT2G25980, AT1G34560, AT4G09580, AT1G34795, LCR57, AT2G13547, AT1G25375, AT4G09660, AT1G47265, AT4G20707, AT5G52090, At2g07672, MBD12, RL5, AT3G22350, AT5G47300, AT4G23373, AT5G27607, AT3G17710, AT1G20790, AT4G03566, PP2-B5, AT3G27900, AT1G66450, AT3G08750,
AT4G00910, AT1G47940, PMT2, AT1G52810, AT3G61210, AT3G44690, AT4G32580, AT1G30170, AT1G14453, AT2G21010, AT1G36623, AT1G57570, AT4G30750, AT1G61090, AT5G49050, PDE340, LCR19, AT1G34030, AT2G04810, AT2G35075, LURE1.5, AT3G22235, CYP714A2, AT3G58240, AT4G14305,
AT2G01460, AT2G34100, AT2G31050, AT1G53250, AT3G43150, AT3G29750, AT4G16915, AT2G28671, AT2G24320, AT3G48400, AT3G14452, AT4G15053, AT3G45900, AT1G70620, AT2G37100, AT5G08315, AT1G78750, AT1G50160, AT5G26840, AT1G27580, AT3G59660, ENODL20, AT2G46540, AT3G46390, AT2G05635,
AT5G02160, AT4G31441, AT1G52640, AT1G06923, AT1G60690, AT5G40320, AT2G30615, AtMg00870, AT3G14820, AT3G46050, AT4G08535, AT3G58890, AT4G22475, AT4G07515, AT4G15020, AT4G10000, AT4G12990, AT3G18460, AT4G19270, AT5G46500, AT1G64295, CYP71A23, AT3G10080, AT2G45023, AT3G24517,
HDG4, AT3G22000, AT1G47271, AT1G18382, AT3G24850, AT4G11950, LAC14, AT2G28440, LCR86, AT4G13965, AT2G01554, AT5G18750, AT1G23240, AT5G04700, AT2G07636, AT5G39160, AT2G25605, AT2G19320, AT2G17960, KUOX1, AT4G09770, AT5G53640, AT4G19250, AT5G56430, AT5G22180,
AT4G31196, AT5G56368, AT2G31930, AT5G65560, AT1G09650, AT1G47280, AT3G17227, AT2G16953, AT1G71740, AT4G24300, AT1G29570, AT5G03285, AT3G44704, AT2G37230, AT3G04545, AT4G29037, AT4G17505, AT5G39250, CYP96A10, AT2G15500, AT5G52700, AT1G65760, AT5G18661, AT5G59900, AT5G59060,
AT1G80150, AT1G51030, AT4G14280, AT5G41840, AT4G03470, AT2G16190, AT1G51823, AT1G15015, AT4G20630, AT2G44255, AT2G04925, AT3G13030, AT5G19675, AT3G30200, AtMg00280, AT1G69660, AT3G42723, AT2G03320, AT4G12334, AT5G37430, AT3G56020, AT5G08310, AT1G33950, AT2G31018, AT2G07042,
AT5G11370, AT3G57580, AT5G44600, AT5G56070, AT1G63570, AT5G46310, AT5G08270, AT1G05220, AT5G23590, AT3G28918, AT5G05735, AT1G35614, AT2G14870, AT3G62360, AT5G16940, AT5G36001, AT4G09490, AT5G36002, AT1G21090, AT5G19175, AT2G33655, AT3G11310, AT3G19880, AT5G34908, AT4G16230
